Gene-disease associations from all sources, text mining included, DisGeNET
Organism: Homo sapiens

MUSCULAR DYSTROPHY-DYSTROGLYCANOPATHY (CONGENITAL WITH BRAIN AND EYE ANOMALIES), TYPE A, 5: FKRP
MUSCULAR DYSTROPHY-DYSTROGLYCANOPATHY (CONGENITAL WITH BRAIN AND EYE ANOMALIES), TYPE A, 6: LARGE1
MUSCULAR DYSTROPHY-DYSTROGLYCANOPATHY (CONGENITAL WITH BRAIN AND EYE ANOMALIES), TYPE A, 7: CRPPA, CRPPA-AS1
MUSCULAR DYSTROPHY-DYSTROGLYCANOPATHY (CONGENITAL WITH BRAIN AND EYE ANOMALIES), TYPE A, 8: POMGNT2, CRPPA, CRPPA-AS1
MUSCULAR DYSTROPHY-DYSTROGLYCANOPATHY (CONGENITAL WITH BRAIN AND EYE ANOMALIES), TYPE A, 9: DAG1
MUSCULAR DYSTROPHY-DYSTROGLYCANOPATHY (CONGENITAL WITHOUT MENTAL RETARDATION), TYPE B, 5: FKRP
MUSCULAR DYSTROPHY-DYSTROGLYCANOPATHY (LIMB-GIRDLE), TYPE C, 14: GMPPB
MUSCULAR DYSTROPHY-DYSTROGLYCANOPATHY (LIMB-GIRDLE), TYPE C, 2: POMT2
MUSCULAR DYSTROPHY-DYSTROGLYCANOPATHY (LIMB-GIRDLE), TYPE C, 3: POMGNT1
MUSCULAR DYSTROPHY-DYSTROGLYCANOPATHY (LIMB-GIRDLE), TYPE C, 7: CRPPA, CRPPA-AS1
MUSCULAR DYSTROPHY-DYSTROGLYCANOPATHY (LIMB-GIRDLE), TYPE C, 8: POMGNT2
MUSCULAR DYSTROPHY-DYSTROGLYCANOPATHY (LIMB-GIRDLE), TYPE C, 9: DAG1
MYASTHENIA, FAMILIAL INFANTILE, 1: CHRNE
MYASTHENIC SYNDROME, CONGENITAL, 11, ASSOCIATED WITH ACETYLCHOLINE RECEPTOR DEFICIENCY: RAPSN
MYASTHENIC SYNDROME, CONGENITAL, 12: GFPT1
MYASTHENIC SYNDROME, CONGENITAL, 13: DPAGT1
MYASTHENIC SYNDROME, CONGENITAL, 14: ALG2
MYASTHENIC SYNDROME, CONGENITAL, 15: ALG14, ALG14-AS1
MYASTHENIC SYNDROME, CONGENITAL, 16: SCN4A
MYASTHENIC SYNDROME, CONGENITAL, 17: LRP4
MYASTHENIC SYNDROME, CONGENITAL, 18: SNAP25, SNAP25-AS1
MYASTHENIC SYNDROME, CONGENITAL, 19: COL13A1
MYASTHENIC SYNDROME, CONGENITAL, 1A, SLOW-CHANNEL: CHRNA1, CHRNB1, CHRND, CHRNE
MYASTHENIC SYNDROME, CONGENITAL, 1B, FAST-CHANNEL: CHRNA1, CHRNE, C17orf107
MYASTHENIC SYNDROME, CONGENITAL, 20, PRESYNAPTIC: SLC5A7
MYASTHENIC SYNDROME, CONGENITAL, 21, PRESYNAPTIC: SLC18A3, CHAT
MYASTHENIC SYNDROME, CONGENITAL, 22: PREPL, SLC3A1
MYASTHENIC SYNDROME, CONGENITAL, 23, PRESYNAPTIC: SLC25A1
MYASTHENIC SYNDROME, CONGENITAL, 24, PRESYNAPTIC: MYO9A
MYASTHENIC SYNDROME, CONGENITAL, 2A, SLOW-CHANNEL: CHRNB1
MYASTHENIC SYNDROME, CONGENITAL, 2C, ASSOCIATED WITH ACETYLCHOLINE RECEPTOR DEFICIENCY: CHRNB1
MYASTHENIC SYNDROME, CONGENITAL, 3A, SLOW-CHANNEL: CHRND
MYASTHENIC SYNDROME, CONGENITAL, 3B, FAST-CHANNEL: CHRND
MYASTHENIC SYNDROME, CONGENITAL, 3C, ASSOCIATED WITH ACETYLCHOLINE RECEPTOR DEFICIENCY: CHRND
MYASTHENIC SYNDROME, CONGENITAL, 4A, SLOW-CHANNEL: CHRNE, C17orf107
MYASTHENIC SYNDROME, CONGENITAL, 4B, FAST-CHANNEL: CHRNE, C17orf107
MYASTHENIC SYNDROME, CONGENITAL, 7, PRESYNAPTIC: SYT2, SND1
MYASTHENIC SYNDROME, CONGENITAL, 8: AGRN
MYASTHENIC SYNDROME, CONGENITAL, 9, ASSOCIATED WITH ACETYLCHOLINE RECEPTOR DEFICIENCY: MUSK
MYASTHENIC SYNDROME, CONGENITAL, ASSOCIATED WITH ACETYLCHOLINE RECEPTOR DEFICIENCY: CHRNE, RAPSN, GFPT1, MUSK, C17orf107
